Organism: Homo sapiens
Source: miEAA, miRTarBase mature

microRNAs (2):
hsa-let-7b-5p, hsa-miR-30c-5p

microRNA set: GZF1
